perichromatin fibrils
Mus musculus, Gene Ontology annotations

Structures of variable diameter visible in the nucleoplasm by electron microscopy, mainly observed near the border of condensed chromatin. The fibrils are enriched in RNA, and are believed to be sites of pre-mRNA splicing and polyadenylylation representing the in situ form of nascent transcripts.

Identifier: GO:0005726
Parent terms: is a cellular anatomical structure; part of nuclear chromosome; part of chromatin
Aspect: cellular component
Evidence codes: IDA direct assay; IEA electronic annotation; ISO sequence orthology; ISS sequence or structural similarity

Genes annotated directly (8):
- Clock (clock circadian regulator): located in, ISO
- Cpsf6 (cleavage and polyadenylation specific factor 6): located in, ISS; IEA; ISO
- Dhx9 (DExH-box helicase 9): located in, ISS; ISO
- Nufip1 (nuclear FMR1 interacting protein 1): located in, IEA; ISO; ISS PMID:10556305
- Smarca4 (SWI/SNF related, matrix associated, actin dependent regulator of chromatin, subfamily a, member 4): located in, IDA PMID:10318760
- Srsf2 (serine and arginine-rich splicing factor 2): located in, ISO; IEA
- Tardbp (TAR DNA binding protein): located in, ISO; IEA
- Trim24 (tripartite motif-containing 24): located in, IDA PMID:10318760
